Gene set: PMC6503873-aging-11-101904-s002.xlsx-BL O Vs CON O-Down-regulated Genes
Species: Homo sapiens
Database: Enrichr library Rummagene signatures
Study: PMC6503873
Set type: gene sets mined from supplementary tables of open-access papers
Resource: https://rummagene.com/

Labelled down (321):
ABR ACAD8 ACADM ACHE ACO2 ACSS1 ACVR2B ADGRA3 ADIPOR2 ALDH1A1 ALDH4A1 ALDH5A1 ALDH6A1 ALKBH8 ALPK2 AMER1 ANGPT1 ANK1 ANKMY2 ANKRD2 AQP4 ARG2 ARHGAP18 ARRDC2 ART1
ASB18 ASB4 ASB8 ATP5F1A ATP5F1B ATP5F1C ATP5MC1 ATP5PF BCAT2 BDH1 BEND5 BOLA3 BOLL BTG2 CA4 CASQ2 CCDC141 CDCA7L CDIN1 CDK18 CDNF CEBPB CEBPD CEBPG CEP350
CEP85 CEP85L CETN3 CHCHD3 CHRNA10 CIART CNEP1R1 CNST COLGALT2 COQ5 COQ6 COX10 CPEB3 CPOX CPT2 CPTP CSTF2T CTAGE1 CTAGE15 CTAGE4 CTAGE6 CTAGE8 CTAGE9 CTXN3 CYP4B1
DBP DCAF8L1 DCAF8L2 DCPH1 DCXR DECR1 DENND1B DESI2 DGCR6 DGCR6L DGLUCY DHTKD1 DIXDC1 DLD DNAJC12 DPF3 DUSP28 DUSP7 DYNLL2 ECH1 ECI1 ECI2 EFR3B EIF3K ENAM
EPHB1 ERBIN ETFB ETFDH EXOC6 EXOSC7 EXTL1 FAM161B FAM78A FANCM FBXO48 FBXO9 FECH FILIP1L FITM1 FKBP5 FLRT3 FLYWCH2 FOXO3 GAB1 GADD45G GALM GATD3 GFM2 GNAL
GNG7 GPD1L GPT2 HBA1 HBA2 HCFC1R1 HINT2 HLF ID1 IFT27 IKZF2 IMMT ING2 ITGB6 JPH2 KCNA7 KCNB1 KLF12 KLF13 KLF15 KLF9 KLHDC3 KLHL33 LDAF1 LDB1
LDHB LGALSL LGR5 LMAN2L LRP1B LRRN1 LYSMD1 MAFB MAOB MAP2K6 MAP6D1 MAPDA MCCC1 MDH1 MEGF9 MFN2 MGME1 MIA2 MID1IP1 MLEC MLX MOB3B MPC1 MPP7 MRPS18B
MRPS27 MRPS28 MRPS35 MSTN MT1X MT2A MTFR1L MTMR3 MTRES1 MVB12B MYL12A MYL12B MYL2 MYL6B MYOZ3 NAV2 NDUFA10 NDUFA5 NDUFA9 NDUFB10 NDUFB3 NDUFC1 NDUFS1 NDUFS2 NDUFS4
NDUFS7 NDUFS8 NFATC3 NFKBIA NHERF2 NIPSNAP2 NLN NNT NOTUM NPHP1 NR1D1 NR1D2 NR3C2 NREP NTF4 NUDT19 PAIP2B PAQR4 PCBD2 PDE4A PDLIM1 PDP1 PER1 PER3 PFKFB4
PITX2 PITX3 PLA2G12A PLCL2 PLEKHF1 PMF1 PMF1-BGLAP PNPO PPARA PPP1R1C PRDX2 PRKCQ PTCD2 PTER PTGR3 PTPN4 PWWP3B PXMP2 RASL10B RASL12 RBL1 RBM38 RCC1L RCSD1 RET
RGS3 RHOU SAC3D1 SBK1 SDHA SDHB SESN1 SGPL1 SIRT3 SIX1 SKIL SLC12A2 SLC14A1 SLC25A11 SLC25A25 SLC25A4 SLC29A2 SLC38A2 SLC38A3 SLC41A1 SLC43A1 SLC45A3 SLITRK4 SMAD7 SMYD1
SOS1 SOX13 SPOP SPSB1 STON2 SUCLA2 TCAP TEF TENM3 TENT5C TESK2 TFEB THNSL1 THRA TLE1 TMEM120A TMEM131 TMEM150A TMEM164 TMEM182 TMEM204 TMEM245 TOB2 TOMM40L TRIB1
TSC22D1 TSC22D3 TST UBALD2 UBB UQCC1 UQCC5 UQCR10 UQCRC2 USP46 VAMP5 VDAC3 VSIG10 WBP1L WDR62 ZC3H6 ZFP36 ZMYND8 ZNF341 ZNF511 ZNF710
